Organism: Mus musculus
Source: Mouse Genome Informatics, Mammalian Phenotype annotations of single-gene genotypes

Genes whose perturbation gives this phenotype (2):
- Twsg1 (twisted gastrulation BMP signaling modulator 1): Twsg1<tm1Nosa>/Twsg1<tm1Nosa> PMID:12665593
- Nfix (nuclear factor I/X): Nfix<tm1Aes>/Nfix<tm1Aes> PMID:17353270

Further genes annotated to more specific terms (65):
Bmp7 f Egr2 Pygo2 Elovl3 Adk Errfi1 Gsx1 shmy Atf4 Cyp7a1 Cbs Cdo1 Eda Plp1 Eml1 Ngf Foxp3 Barx2 Rgs7 Satb1 Map1b Snap25 Src Plag1
Cm Limk2 Mp Mitf Slc20a2 Ctnnb1 Gpr37l1 oe H2-K1 Ache Adnp Atp1b2 Spns2 Frem1 Vsx2 Gli3 Rnd3 skc3 Pitx3 Sirt1 Foxe3 Ddc Bmp4 Gab1 Kmt2c
Chrna3 Aadat Ostm1 Cask Kat14 Cpap Scd1 Map3k1 Inhbb Hspg2 Hmbs Hoxa5 Foxp2 Dscam Tor1a

Phenotype: abnormal timing of postnatal eyelid opening
anomaly in the average time for the first postnatal eye opening, or failure of eyes to ever open
Identifier: MP:0004874
Synonyms: abnormal timing of eye lid opening
Parent terms: is a abnormal eyelid morphology
Child terms with annotated genes: delayed eyelid opening (35); early eyelid opening (10); eyelids fail to open (24)
